# 12670911-Table3

Organism: Homo sapiens
Source: Harmonizome dataset GeneSigDB Published Gene Signatures
Set type: PubMedID
Association: gene-PubMedID associations by PubMedID of publication reporting gene signature
Measurement: association by data aggregation

Genes (18):
- CAP1 (cyclase associated actin cytoskeleton regulatory protein 1)
- MAPK4 (mitogen-activated protein kinase 4)
- KCNK3 (potassium two pore domain channel subfamily K member 3)
- ANGPTL2 (angiopoietin like 2)
- ABCC8 (ATP binding cassette subfamily C member 8)
- DCTD (dCMP deaminase)
- BCR (BCR activator of RhoGEF and GTPase)
- RHOC (ras homolog family member C)
- PDE8B (phosphodiesterase 8B)
- VIM (vimentin)
- SH3GLB1 (SH3 domain containing GRB2 like, endophilin B1)
- EIF3E (eukaryotic translation initiation factor 3 subunit E)
- CD74 (CD74 molecule)
- ASIC1 (acid sensing ion channel subunit 1)
- RPS13 (ribosomal protein S13)
- DDOST (dolichyl-diphosphooligosaccharide--protein glycosyltransferase non-catalytic subunit)
- RPL24 (ribosomal protein L24)
- LHFPL2 (LHFPL tetraspan subfamily member 2)

Study: PMID:12670911
Link: http://genesigdb.org/genesigdb/signaturedetail.jsp?signatureId=12670911-Table3
